protein localization to endosome
Mus musculus, Gene Ontology annotations

A process in which a protein is transported to, or maintained in, a location within an endosome.

Identifier: GO:0036010
Synonyms: protein localisation in endosome; protein localization in endosome
Parent terms: is a protein localization to organelle
Child terms with annotated genes: neurotransmitter receptor transport, plasma membrane to endosome (1); protein localization to early endosome (3)
Aspect: biological process
Evidence codes: IBA biological aspect of ancestor; IDA direct assay; IEA electronic annotation; IMP mutant phenotype; ISO sequence orthology; ISS sequence or structural similarity

Genes annotated directly (10):
- Cdc50a (cell division cycle 50 P4-ATPase accessory subunit A): involved in, IEA; ISO
- Vps35 (VPS35 retromer complex component): involved in, ISS; IEA; ISO
- Akap11 (A kinase anchor protein 11): acts upstream of or within, IDA (occurs in multivesicular body) PMID:21502359; IMP (occurs in multivesicular body) PMID:21502359
- Tollip (toll interacting protein): involved in, IEA; ISO
- Pacsin2 (protein kinase C and casein kinase substrate in neurons 2): involved in, IEA; ISO
- Rab35 (RAB35, member RAS oncogene family): involved in, ISS; ISO; IEA
- Washc2 (WASH complex subunit 2): involved in, ISS; IBA
- Rcsd1 (RCSD domain containing 1): involved in, IBA
- Micall1 (microtubule associated monooxygenase, calponin and LIM domain containing -like 1): involved in, ISS; ISO; IEA
- Arf6 (ARF GTPase 6): involved in, IMP PMID:23572513; ISS; IBA; IEA; 1 more

Further genes annotated to more specific terms (4):
- Grin2a (glutamate receptor, ionotropic, NMDA2A (epsilon 1))
- Nrp1 (neuropilin 1)
- Rab5a (RAB5A, member RAS oncogene family)
- Arl8b (ADP-ribosylation factor-like 8B)
